Organism: Homo sapiens
Source: Harmonizome dataset Pathway Commons Protein-Protein Interactions
Set type: interacting protein
Association: protein-protein associations from low-throughput or high-throughput protein-protein interaction data
Measurement: association by data aggregation

Genes (243):
WDR5, ING1, PES1, ATOSB, ARID5B, NUP93, DNAJB2, SYK, WDR36, SIN3A, ZNF512B, SUGT1, PPP6R3, IKZF3, NOP56, KPNA3, PNN, PAXBP1, ZNF687, TBL1XR1, UBE2I, UBC, YBX2, HSD17B12, MPPED2,
NUP98, GATAD1, CSNK1G1, ING2, RBM14, HDAC11, CEBPZ, SAP130, DNAJB11, MTA1, GSE1, RBBP4, ZNF521, ESD, MTA2, RBM34, ZFR, GATAD2B, PFDN6, OBI1, SF3B2, BRMS1L, SMC1A, SEC16A, RCN2,
CLPB, MIER1, BCL11A, KDM1A, GTF2B, DNAJA2, ARID4B, DDX20, DNTTIP1, CCT3, YBX3, RBBP7, POLR2A, TDG, ZMYND8, FAM50B, RRP12, IKZF4, EHMT2, IGF2BP3, THRAP3, CTBP1, ARID4A, MAIP1, NUP133,
SINHCAF, GCFC2, MIDEAS, KPNA4, CDK2AP2, HDAC2, BBX, KDM5A, SAP30L, RERE, RBM22, NCOR2, EBNA1BP2, ACADM, RCOR2, HDAC3, RREB1, MLF2, BEND3, RBM28, IKZF5, DDX27, HMG20B, WDR33, HUWE1,
SON, MTA3, ADH5, MBD3, BCL11B, TFIP11, CHD3, KPNA6, PML, ZNF326, HHIP, PFDN5, DKC1, RCN1, ZBTB2, SAP30, TTC27, HDAC4, PHIP, SMN2, ERLIN2, BRMS1, GATAD2A, ZNF609, UTP14A,
HDAC1, TRMT61A, MSH6, PRKAB2, GCN1, UTP18, RBM12B-AS1, CRBN, XAB2, CSNK2B, BAZ1B, CTBP2, ATAD2, SRRM2, SF3A1, ZNF516, HEATR1, ACIN1, SAP18, TRERF1, PRKDC, MYCBP2, NOTCH1, CPT1A, HDAC7,
EMSY, RCOR3, TBP, ZMYM3, CDYL, SLC25A42, PWWP2A, H3C2, KPNA1, SMARCA4, DNAJA1, NUP85, PHF12, RAD51D, GATA1, AGPS, SYNE2, CSNK2A1, RUNX1, ZMYM2, PPP6R1, AKAP8L, TNRC18, UTP4, NOP2,
HJURP, SMC3, BTK, CHD4, ADNP, GEMIN2, RBBP8, SMC4, PDCD11, ANKRD11, H1-10, YLPM1, ATG2B, MIER3, NUP153, NDUFA10, AIFM1, RWDD2B, PPAN, GEMIN4, UTP6, IKZF2, PFDN2, IDH2, SMARCE1,
NUDT21, MIER2, DNTTIP2, SUDS3, VBP1, ZNF592, HDIP1, POLR2B, ETV5, WRNIP1, STAG1, HMG20A, PHF21A, ZNF827, DNAJB6, MDN1, RB1, HDAC5, AP2M1, BDH1, CCT4, SIN3B, DCX, PRPF6, RIF1,
DNAJA3, UBR5, DICER1, TTF2, CALU, AKAP8, CDK2AP1, IK, RCOR1, MBD2, ATP2A3, SNW1, BAG2, WDR74, BCLAF1, ZNF217, CAD, MCCC2

Gene set: IKZF1
IKAROS family zinc finger 1 (Ikaros). This gene encodes a transcription factor that belongs to the family of zinc-finger DNA-binding proteins associated with chromatin remodeling. The expression of this protein is restricted to the fetal and adult hemo-lymphopoietic system, and it functions as a regulator of lymphocyte differentiation. Several alternatively spliced transcript variants encoding different isoforms have been described for this gene. Most isoforms share a common C-terminal domain, which contains two zinc finger motifs that are required for hetero- or homo-dimerization, and for interactions with other proteins. The isoforms, however, differ in the number of N-terminal zinc finger motifs that bind DNA and in nuclear localization signal presence, resulting in members with and without DNA-binding properties. Only a few isoforms contain the requisite three or more N-terminal zinc motifs that confer high affinity binding to a specific core DNA sequence element in the promoters of target genes. The non-DNA-binding isoforms are largely found in the cytoplasm, and are thought to function as dominant-negative factors. Overexpression of some dominant-negative isoforms have been associated with B-cell malignancies, such as acute lymphoblastic leukemia (ALL). [provided by RefSeq, May 2014] (NCBI Entrez Gene Database, 10320)
Link: http://www.ncbi.nlm.nih.gov/gene/10320
